# RP11-85F14.5

Organism: Homo sapiens
Source: miEAA, NPInter mature

microRNAs (1):
hsa-miR-106a-3p
